Organism: Rattus norvegicus
Source: Alliance of Genome Resources disease annotations
Evidence codes: IEA electronic annotation

Associated genes (1):
- Wnt10b (Wnt family member 10B): implicated via orthology, IEA based on WNT10B (Hsa)

Disease: split hand-foot malformation 6
A split-hand/foot malformation that has material basis in homozygous mutation in the WNT10B gene on chromosome 12q13.
Identifier: DOID:0090026
Synonyms: Ectrodactyly, Autosomal Recessive; SHFM6
Parent terms: is a autosomal recessive disease; is a split hand-foot malformation
